Organism: Homo sapiens
Source: DSigDB
Evidence: ChEMBL activity

Targets (1):
- ALDH1A1 (aldehyde dehydrogenase 1 family member A1): Potency 25118.9 nM

Compound: 2,4-HEXADIENAL
